microRNA set: RP11-115D19.1
Species: Homo sapiens
Database: miEAA, NPInter precursor

microRNAs (4):
hsa-mir-137, hsa-mir-32, hsa-mir-421, hsa-mir-6838
